phospholipid transport
Homo sapiens, Gene Ontology annotations

The directed movement of phospholipids into, out of or within a cell, or between cells, by means of some agent such as a transporter or pore. Phospholipids are any lipids containing phosphoric acid as a mono- or diester.

Identifier: GO:0015914
Parent terms: is a lipid transport; is a organophosphate ester transport
Child terms with annotated genes: phospholipid transfer to membrane (5); aminophospholipid transport (9); phospholipid efflux (13); phospholipid translocation (54); lysophospholipid transport (3); intermembrane phospholipid transfer (8); ceramide 1-phosphate transport (7)
Aspect: biological process
Evidence codes: IBA biological aspect of ancestor; IDA direct assay; IEA electronic annotation; IMP mutant phenotype; ISS sequence or structural similarity; TAS traceable author statement

Genes annotated directly (23):
- ABCA3 (ATP binding cassette subfamily A member 3): involved in, IMP PMID:28887056
- LDLR (low density lipoprotein receptor): involved in, ISS; IEA
- MTTP (microsomal triglyceride transfer protein): involved in, IDA PMID:23475612; IDA PMID:26224785
- NPC2 (NPC intracellular cholesterol transporter 2): involved in, TAS PMID:17018531
- OSBP (oxysterol binding protein): involved in, IDA PMID:24209621
- OSBPL2 (oxysterol binding protein like 2): involved in, IMP (has start location plasma membrane) PMID:30581148
- OSBPL5 (oxysterol binding protein like 5): involved in, IDA PMID:26206935; IBA
- OSBPL8 (oxysterol binding protein like 8): involved in, IDA PMID:26206935
- PCTP (phosphatidylcholine transfer protein): involved in, IDA PMID:12055623
- PITPNA (phosphatidylinositol transfer protein alpha): involved in, IDA (has input phosphatidylinositol; has input phosphatidylcholine) PMID:16274224; IDA PMID:16274224; IDA (has input phosphatidylcholine) PMID:22822086; IEA
- PITPNB (phosphatidylinositol transfer protein beta): involved in, IDA (has input phosphatidylinositol; has input phosphatidylcholine) PMID:16274224; TAS; IEA
- PITPNC1 (phosphatidylinositol transfer protein cytoplasmic 1): involved in, IDA (has input phosphatidylcholine) PMID:22822086; IDA PMID:22822086; IEA
- PITPNM1 (phosphatidylinositol transfer protein membrane associated 1): involved in, IDA PMID:22822086; IEA
- PLTP (phospholipid transfer protein): involved in, IDA (has input phosphatidic acid; has input sphingomyelin; has input phosphatidylcholine; has input phosphatidylglycerol; has input phosphatidylethanolamine) PMID:9132017; IBA
- PRELID1 (PRELI domain containing 1): involved in, IBA
- PRELID2 (PRELI domain containing 2): involved in, IBA
- PRELID3A (PRELI domain containing 3A): involved in, IDA PMID:26071602; IBA
- PRELID3B (PRELI domain containing 3B): involved in, IBA
- SCARB1 (scavenger receptor class B member 1): involved in, ISS; IEA
- SCP2 (sterol carrier protein 2): involved in, IDA PMID:12641450; IEA
- TIPE3 (TNF alpha induced protein 8 like 3): involved in, ISS; IBA
- TRIAP1 (TP53 regulated inhibitor of apoptosis 1): involved in, IDA PMID:26071602
- VAPA (VAMP associated protein A): involved in, IDA PMID:24209621

Genes annotated directly: involved in, IEA (24):
- ATP8B2 (ATPase phospholipid transporting 8B2)
- ATP9A (ATPase phospholipid transporting 9A)
- ATP8A2 (ATPase phospholipid transporting 8A2)
- ATP11C (ATPase phospholipid transporting 11C (ATP11C blood group))
- ATP9B (ATPase phospholipid transporting 9B)
- ATP10A (ATPase phospholipid transporting 10A (putative))
- ATP11B (ATPase phospholipid transporting 11B (putative))
- ATP8B3 (ATPase phospholipid transporting 8B3)
- PITPNM3 (PITPNM family member 3)
- VPS13C (vacuolar protein sorting 13 homolog C)
- ABCA1 (ATP binding cassette subfamily A member 1)
- ATP8B1 (ATPase phospholipid transporting 8B1)
- ATP11A (ATPase phospholipid transporting 11A)
- BLTP1 (bridge-like lipid transfer protein family member 1)
- ATP8A1 (ATPase phospholipid transporting 8A1)
- PITPNM2 (phosphatidylinositol transfer protein membrane associated 2)
- ATP10D (ATPase phospholipid transporting 10D (putative))
- TMEM63B (transmembrane protein 63B)
- ESYT1 (extended synaptotagmin 1)
- ATP10B (ATPase phospholipid transporting 10B (putative))
- ATP8B4 (ATPase phospholipid transporting 8B4 (putative))
- VPS13A (vacuolar protein sorting 13 homolog A)
- CETP (cholesteryl ester transfer protein)
- VPS13D (vacuolar protein sorting 13 homolog D)

Complexes and other annotated entities (1):
- VAPA-OSBP complex: involved in, IDA PMID:24209621

Further genes annotated to more specific terms (65):
SLC66A2, PLEKHA8, ANO6, ANO5, ATG9B, CERT1, VDAC2, XKR8, XKR6, ANO7, APOC3, CLPTM1L, ABCB1, APOC2, APOC1, SERINC3, GLTP, ATG9A, PLSCR1, SERINC5, ANO4, PLSCR4, STXBP1, APOA4, ANO3,
PLSCR3, ABCA7, ABCA12, VAPB, CDC50B, OSBPL9, ABCB4, OSBPL10, PLSCR2, APOE, XKR4, OSBPL11, ABCG1, CDC50A, GLTPD2, APOA2, P2RX7, NME4, MFSD2A, SYT1, PLSCR5, CPTP, ANO9, SERINC2, PLA2G10,
APOA1, SCARB2, TRPC5, APOA5, SPNS1, PLEKHA8P1, STARD7, TMEM41B, VMP1, OSBPL6, ABCC1, XKR9, VAT1, XKR7, ABCA4
